NOP53
Saccharomyces cerevisiae, YeastEnrichr library PPI Hubs BioGRID 2018

Set type: interaction partners of the named gene

Genes (151):
SPC25, GCN4, SBP1, TAF1, YCR043C, FUS3, RSP5, NMD2, TSR2, CDC12, RIX1, PHO85, TSC11, SAW1, NUP82, KIN3, FMP32, SPC29, CPR1, PGD1, ASE1, LHS1, RRN3, NOP15, IVY1,
DID2, FAR3, PAP2, NUP116, PRP9, TSR1, COY1, BIK1, STM1, DHH1, SPC72, ORC1, SDA1, ESF1, SWE1, RSM22, TEA1, YET3, SSF2, NOC2, NOP2, ARX1, HSC82, MLP2, FDO1,
CBC2, SNF7, IFH1, CCR4, MET4, IMH1, YCK2, IOC2, BUD20, REC107, RPG1, RPL24A, UTP22, RAD1, PIH1, END3, YPL216W, YCK1, NOC3, ALB1, BMS1, MAK21, EBP2, NOP58, MPT5,
STB6, CEP3, LOC1, EST1, SET2, RPC82, RSA4, NSE4, SGM1, BLI1, FPR3, SGO1, RIO1, NIP7, RRP43, GTA1, SPB1, MTR4, OTU2, NOG2, NOC4, FPR4, SPR3, KEL2, PRP43,
DYN1, PUF3, SNN1, CBF5, SGV1, TPK3, RPL3, TOP1, NIC96, SPC42, OAF1, CMK1, ARR1, RLP7, BDF2, ARE1, GIS2, CIC1, SWI4, DPB2, ASF2, SHE9, RPF2, TPK1, RNA1,
SSA3, ATG1, DPS1, NNF2, YAP5, MIF2, NOP7, SPB4, RRP17, FAR10, YAP6, NUG1, RRP6, RRP12, NOP53, SNF1, ETP1, GGA2, CHM7, BIL1, VBA4, HDA2, NOG1, VAM6, NUM1,
FUN12
